EPHA2 (Homo sapiens): relations recorded in curated interaction databases

EPHA2 interacts with ABCB5 (BioGRID) [PMID 28205554]; ACBD3 (IntAct/BioGRID) [PMID 35384245]; ACP1 (BioGRID/HPRD) [PMID 12167657]; AFDN (BioGRID) [PMID 34079125]; AGPS (BioGRID) [PMID 34079125]; AKT1 (BioGRID) [PMID 28205554]; ALK (IntAct/BioGRID) [PMID 33961781, 35384245]; ANKFY1 (BioGRID) [PMID 34079125]; ANXA1 (BioGRID) [PMID 32737118]; AP2A1 (BioGRID) [PMID 23874206]; AP2B1 (BioGRID) [PMID 23874206]; AP2M1 (BioGRID) [PMID 23874206]; AP2S1 (BioGRID) [PMID 23874206]; APOA1 (IntAct) [PMID 33845483]; APP (BioGRID) [PMID 21832049]; APPL1 (IntAct/BioGRID) [PMID 35384245]; ARAF (BioGRID) [PMID 28205554]; ARF5 (BioGRID) [PMID 35844135]; ARF6 (BioGRID) [PMID 34079125]; ARHGAP32 (IntAct/BioGRID) [PMID 35384245]; ARHGEF10 (IntAct/BioGRID) [PMID 35384245]; ARHGEF16 (BioGRID) [PMID 30668924]; ARHGEF5 (IntAct/BioGRID) [PMID 35384245]; ARL4C (BioGRID) [PMID 35844135]; ARNT (BioGRID) [PMID 28205554].
EPHA2 interacts with ARRDC3 (BioGRID) [PMID 29416926]; ATG12 (BioGRID) [PMID 34079125]; ATG16L1 (BioGRID) [PMID 37689310]; ATP6V0A1 (BioGRID) [PMID 33961781]; AURKA (BioGRID) [PMID 28205554]; AXL (IntAct/BioGRID) [PMID 35022314, 35384245]; B3GAT1 (BioGRID) [PMID 34079125]; BECN1 (BioGRID) [PMID 28205554]; BET1 (IntAct/BioGRID) [PMID 29568061]; C11orf52 (BioGRID) [PMID 34079125]; CALM1 (BioGRID) [PMID 35384245]; CALM2 (IntAct/BioGRID) [PMID 35384245]; CALM3 (BioGRID) [PMID 35384245]; CAV1 (BioGRID) [PMID 34079125]; CBL (BioGRID/HPRD) [PMID 12147253, 12496371, 22509030, 23874206, 32737118]; CBLC (BioGRID) [PMID 28205554]; CCND2 (BioGRID) [PMID 28205554]; CCR1 (IntAct/BioGRID) [PMID 26186194, 28514442]; CD44 (BioGRID) [PMID 28205554]; CDC37 (IntAct/BioGRID) [PMID 33961781, 35384245]; CDC42 (BioGRID) [PMID 28205554, 31871319]; CDH1 (BioGRID) [PMID 25468996]; CDH5 (HPRD) [PMID 16481735]; CDK17 (IntAct/BioGRID) [PMID 21988832]; CDK4 (BioGRID) [PMID 28205554].
EPHA2 interacts with CDK6 (BioGRID) [PMID 28205554]; CDKN2A (BioGRID) [PMID 28205554]; CDKN2B (BioGRID) [PMID 28205554]; CDKN2C (BioGRID) [PMID 28205554]; CFTR (IntAct) [PMID 36012204]; CIMAP3 (IntAct/BioGRID) [PMID 26186194, 28514442]; CIR1 (IntAct/BioGRID) [PMID 28514442]; CLDN4 (BioGRID/HPRD) [PMID 16236711, 36237976]; CLTC (BioGRID) [PMID 23874206]; CPD (IntAct/BioGRID) [PMID 35384245]; CRKL (IntAct/BioGRID) [PMID 35384245]; CSF1R (IntAct/BioGRID) [PMID 35384245]; CSNK1G2 (BioGRID) [PMID 33961781]; CTNNB1 (IntAct/DIP/BioGRID) [PMID 18948590, 34079125]; CUL5 (BioGRID) [PMID 28883622]; CXADR (BioGRID) [PMID 34079125]; CYP2S1 (IntAct/BioGRID) [PMID 28514442, 33961781]; DDR1 (IntAct/BioGRID) [PMID 22057045, 33961781]; DENND6A (BioGRID) [PMID 34079125]; DIRAS3 (BioGRID) [PMID 34079125]; DLG5 (IntAct/BioGRID) [PMID 35384245]; DNAJC5 (BioGRID) [PMID 33957083]; DNAJC5B (BioGRID) [PMID 33957083]; DSC2 (IntAct/BioGRID) [PMID 35384245]; DST (IntAct/BioGRID) [PMID 35384245].
EPHA2 interacts with DUSP14 (IntAct/BioGRID) [PMID 28065597]; DUSP18 (IntAct/BioGRID) [PMID 28065597]; DUSP19 (IntAct/BioGRID) [PMID 28065597]; DUSP26 (IntAct/BioGRID) [PMID 28065597]; DUSP29 (IntAct/BioGRID) [PMID 28065597]; DYRK2 (IntAct/BioGRID) [PMID 32707033]; EBAG9 (BioGRID) [PMID 34079125]; EDAR (BioGRID) [PMID 33961781]; EEF2 (BioGRID) [PMID 22939629]; EFNA1 (BIND/IntAct/DIP/BioGRID/HPRD) [PMID 8139691, 8755474, 14692877, 19525919, 19573808, 20505120 and 2 more]; EFNA2 (HPRD) [PMID 8755474]; EFNA3 (BIND/HPRD) [PMID 8755474, 12907451]; EFNA4 (BIND/BioGRID/HPRD) [PMID 8755474, 10607706, 33961781]; EFNA5 (BIND/IntAct/DIP/BioGRID/HPRD) [PMID 8755474, 9245480, 20228801, 20505120, 33961781]; EFNB1 (HPRD) [PMID 14988728]; EFR3B (IntAct/BioGRID) [PMID 35384245]; EGFR (IntAct/BioGRID/HPRD) [PMID 15657067, 24797263, 35384245]; EIF2B1 (BioGRID) [PMID 36736316]; ELAVL1 (BioGRID) [PMID 19322201]; ELOVL5 (BioGRID) [PMID 34079125]; EPB41L4A (BioGRID) [PMID 34079125]; EPHA1 (BioGRID) [PMID 33961781]; EPHA3 (IntAct/BioGRID) [PMID 35384245]; EPHA4 (IntAct/BioGRID) [PMID 35384245]; EPHA5 (IntAct/BioGRID) [PMID 35384245].
EPHA2 interacts with EPHA6 (IntAct/BioGRID) [PMID 33961781, 35384245]; EPHA7 (IntAct/BioGRID) [PMID 22036564, 33961781, 35384245]; EPHA8 (IntAct/BioGRID) [PMID 35384245]; EPHB2 (IntAct/BioGRID) [PMID 22144690, 33961781, 35384245]; EPHB6 (BioGRID) [PMID 21737611]; EPN2 (IntAct/BioGRID) [PMID 33961781, 35384245]; EPS15 (BioGRID) [PMID 23874206]; ERBB2 (BioGRID) [PMID 28205554, 30898150]; ERBIN (IntAct/BioGRID) [PMID 35384245]; ERGIC1 (BioGRID) [PMID 34079125]; ERGIC2 (BioGRID) [PMID 34079125]; EZR (IntAct/BioGRID) [PMID 29568061, 34079125]; FAM171A1 (IntAct/BioGRID) [PMID 35384245]; FAM171A2 (IntAct/BioGRID) [PMID 35384245]; FANCD2 (IntAct/BioGRID) [PMID 26496610]; FGFR1 (IntAct/BioGRID) [PMID 35384245]; FGFR2 (IntAct/BioGRID) [PMID 35384245]; FGFR3 (IntAct/BioGRID) [PMID 35384245]; FGFR4 (IntAct/BioGRID) [PMID 28205554, 35384245]; FLOT1 (BioGRID) [PMID 34079125]; FLOT2 (IntAct/BioGRID) [PMID 35384245]; FLT4 (IntAct/BioGRID) [PMID 35384245]; FTSJ1 (IntAct/BioGRID) [PMID 35384245]; FZR1 (BioGRID) [PMID 28205554]; GAB1 (IntAct/BioGRID) [PMID 35384245].
EPHA2 interacts with GATAD1 (IntAct/BioGRID) [PMID 21988832]; GJA1 (BioGRID) [PMID 34079125]; GJB7 (IntAct/BioGRID) [PMID 28514442]; GJD3 (BioGRID) [PMID 34079125]; GLIS2 (BioGRID) [PMID 28205554]; GNB2 (BioGRID) [PMID 37689310]; GNG12 (IntAct/BioGRID) [PMID 35384245]; GOLGA3 (IntAct/BioGRID) [PMID 35384245]; GOLIM4 (IntAct/BioGRID) [PMID 26496610, 33961781]; GRB2 (IntAct/BioGRID/HPRD) [PMID 12400011, 35384245]; GRK2 (IntAct/BioGRID) [PMID 21988832]; GRM1 (BioGRID) [PMID 28205554]; GSK3B (BioGRID) [PMID 36779422]; HDAC6 (BioGRID) [PMID 35676659]; HEXIM1 (IntAct/BioGRID) [PMID 26496610]; HGF (BioGRID) [PMID 28205554]; HGS (IntAct/BioGRID) [PMID 35384245]; HIF1A (BioGRID) [PMID 28205554]; HMGA2 (IntAct/BioGRID) [PMID 35384245]; HNF4A (BIND) [PMID 14988562]; HRAS (IntAct/BioGRID) [PMID 30194290, 30639242]; HSP90AA1 (BioGRID) [PMID 22939624, 33961781]; HSP90AB1 (IntAct) [PMID 22939624]; HSPA12B (BioGRID) [PMID 33957083]; HSPA1A (BioGRID) [PMID 32687490, 35384245].
EPHA2 interacts with HSPA1B (BioGRID) [PMID 32687490, 35384245]; HSPA7 (BioGRID) [PMID 32687490, 35384245]; IGF1R (IntAct/BioGRID) [PMID 35384245]; ILKAP (IntAct/BioGRID) [PMID 28065597]; INPPL1 (IntAct/DIP) [PMID 22244754]; INSR (IntAct/BioGRID) [PMID 35384245]; ITGA3 (BioGRID) [PMID 23874206]; ITGAV (IntAct/BioGRID) [PMID 19920174, 23874206]; ITGB1 (BioGRID) [PMID 23874206]; ITGB3 (BioGRID) [PMID 23874206]; ITGB5 (BioGRID) [PMID 23874206]; JPH1 (IntAct/BioGRID) [PMID 35384245]; KCNJ2 (IntAct) [PMID 32541000]; KCNK3 (IntAct) [PMID 36012204]; KDELR2 (BioGRID) [PMID 28205554]; KIDINS220 (IntAct/BioGRID) [PMID 35384245]; KLC1 (BioGRID) [PMID 36736316]; KPNA3 (IntAct/BioGRID) [PMID 21988832]; KRAS (IntAct/BioGRID) [PMID 30194290, 30639242, 34079125]; LAMP1 (IntAct/BioGRID) [PMID 29568061, 34079125]; LAMP2 (BioGRID) [PMID 34079125]; LAMP3 (BioGRID) [PMID 34079125]; LAMTOR1 (BioGRID) [PMID 34079125]; LATS2 (BioGRID) [PMID 28205554]; LCK (BioGRID) [PMID 34079125].
EPHA2 interacts with LMAN1 (BioGRID) [PMID 34079125]; LMBR1L (BioGRID) [PMID 31073040]; LRRIQ1 (IntAct/BioGRID) [PMID 28514442]; LSM7 (BioGRID) [PMID 21988832]; LTK (IntAct/BioGRID) [PMID 35384245]; LYN (BioGRID) [PMID 34079125]; MACROD1 (BioGRID) [PMID 33961781]; MAGEB10 (BioGRID) [PMID 33961781]; MALL (BioGRID) [PMID 33961781]; MAN1A1 (BioGRID) [PMID 33961781]; MAP2K3 (BioGRID) [PMID 28205554, 28628118]; MAP2K5 (BioGRID) [PMID 28205554]; MAP2K6 (BioGRID) [PMID 28205554]; MAPK14 (BioGRID) [PMID 28205554]; MARCKS (BioGRID) [PMID 34079125]; MAS1 (IntAct/BioGRID) [PMID 28514442]; MDM4 (BioGRID) [PMID 28205554]; MECP2 (IntAct/BioGRID) [PMID 35384245]; MET (BioGRID) [PMID 28205554]; MIB1 (BioGRID) [PMID 31462741]; MICALL1 (IntAct/BioGRID) [PMID 26496610]; MOB2 (BioGRID) [PMID 37536630]; MPRIP (IntAct/BioGRID) [PMID 35384245]; MRAP2 (IntAct/BioGRID) [PMID 28514442]; MRPS35 (IntAct/BioGRID) [PMID 26496610].
EPHA2 interacts with MSH2 (BioGRID) [PMID 28205554]; MYC (BioGRID) [PMID 28205554]; MYO1B (IntAct/BioGRID) [PMID 35384245]; MYO1C (IntAct/BioGRID) [PMID 35384245]; MYO1D (IntAct/BioGRID) [PMID 35384245]; NCK2 (IntAct/BioGRID) [PMID 35384245]; NCSTN (IntAct/BioGRID) [PMID 28514442]; NDUFA13 (IntAct/BioGRID) [PMID 26496610]; NF1 (BioGRID) [PMID 28205554]; NF2 (BioGRID) [PMID 28205554]; NFIC (BioGRID) [PMID 28205554]; NISCH (IntAct/BioGRID) [PMID 35384245]; NOMO1 (IntAct/BioGRID) [PMID 30021884]; NRAS (IntAct/BioGRID) [PMID 30194290, 30639242]; NTRK1 (IntAct/BioGRID) [PMID 25921289, 35384245]; NTRK2 (IntAct/BioGRID) [PMID 35384245]; NTRK3 (IntAct/BioGRID) [PMID 28514442, 35384245]; NUDT19 (IntAct/BioGRID) [PMID 35384245]; NUDT9 (IntAct/BioGRID) [PMID 21988832]; NUPR1 (BioGRID) [PMID 32780723]; OCLN (BioGRID) [PMID 34079125]; OPCML (BioGRID) [PMID 22585860]; PANX1 (BioGRID) [PMID 34079125]; PARD3 (BioGRID) [PMID 34079125]; PDE2A (BioGRID) [PMID 33087821].
EPHA2 interacts with PDGFA (BioGRID) [PMID 35105853]; PDGFRA (IntAct/BioGRID) [PMID 28205554, 35384245]; PDGFRB (IntAct/BioGRID) [PMID 35384245]; PDXDC1 (IntAct/BioGRID) [PMID 35384245]; PEBP1 (IntAct/BioGRID) [PMID 31980649]; PHLDB3 (IntAct/BioGRID) [PMID 35384245]; PHLPP1 (BioGRID) [PMID 33397691]; PIK3R1 (IntAct/BioGRID) [PMID 7982920, 35384245]; PIK3R2 (IntAct/BioGRID/HPRD) [PMID 7982920, 35384245]; PIK3R3 (IntAct/BioGRID) [PMID 35384245]; PKHD1 (BioGRID) [PMID 34079125]; PKM (IntAct) [PMID 24606918]; PPM1A (IntAct) [PMID 28065597]; PPM1L (IntAct/BioGRID) [PMID 28065597]; PPP2R2B (IntAct/BioGRID) [PMID 35384245]; PRKACA (BioGRID) [PMID 33957083]; PSME2 (IntAct/BioGRID) [PMID 21988832]; PTEN (BioGRID) [PMID 28205554]; PTK2 (IntAct/BioGRID/HPRD) [PMID 10655584]; PTPN11 (IntAct/BioGRID/HPRD) [PMID 10655584, 28065597, 35384245]; PTPN13 (IntAct/BioGRID) [PMID 35384245]; PTPN7 (IntAct/BioGRID) [PMID 28065597]; PTPRO (BioGRID) [PMID 28675297]; PTPRR (IntAct/BioGRID) [PMID 28065597]; RAB11A (BioGRID) [PMID 34079125, 37232246].
EPHA2 interacts with RAB25 (BioGRID) [PMID 37232246]; RAB2A (BioGRID) [PMID 34079125]; RAB35 (BioGRID) [PMID 34079125]; RAB3B (BioGRID) [PMID 34079125]; RAB4A (BioGRID) [PMID 34079125, 37232246]; RAB5A (BioGRID) [PMID 34079125]; RAB5C (BioGRID) [PMID 34079125]; RAB7A (BioGRID) [PMID 34432599]; RAB9A (IntAct/BioGRID) [PMID 29568061, 34079125]; RAC1 (BioGRID) [PMID 31871319]; RAC2 (BioGRID) [PMID 31871319]; RAC3 (BioGRID) [PMID 31871319]; RAD18 (BioGRID) [PMID 27377895]; RAF1 (BioGRID) [PMID 28205554, 36244648]; RASA1 (IntAct/BioGRID/HPRD) [PMID 16051609, 35384245]; RASSF1 (BioGRID) [PMID 28205554]; RBL1 (BioGRID) [PMID 21988832]; RD3 (BioGRID) [PMID 26186194]; RELA (BioGRID) [PMID 28205554]; RHOA (BioGRID) [PMID 31871319]; RHOB (BioGRID) [PMID 31871319, 34079125]; RHOBTB2 (BioGRID) [PMID 31871319]; RHOC (BioGRID) [PMID 31871319]; RHOD (BioGRID) [PMID 31871319]; RHOF (BioGRID) [PMID 31871319].
EPHA2 interacts with RHOG (BioGRID) [PMID 31871319]; RHOH (BioGRID) [PMID 31871319]; RHOJ (BioGRID) [PMID 31871319]; RHOQ (BioGRID) [PMID 31871319]; RHOU (BioGRID) [PMID 31871319]; RHOV (BioGRID) [PMID 31871319]; RND1 (BioGRID) [PMID 31871319]; RND2 (BioGRID) [PMID 31871319]; RND3 (BioGRID) [PMID 31871319]; RNF144A (BioGRID) [PMID 29212245]; RNF43 (BioGRID) [PMID 34702444]; ROR1 (IntAct/BioGRID) [PMID 35384245]; RPS6KA2 (BioGRID) [PMID 31678930]; RYBP (IntAct) [PMID 34316702]; RYK (IntAct/BioGRID) [PMID 33961781, 35384245]; SCAMP3 (IntAct/BioGRID) [PMID 26496610]; SDC1 (IntAct/BioGRID) [PMID 28514442, 33961781]; SEC23B (IntAct/BioGRID) [PMID 35384245]; SEC24B (IntAct/BioGRID) [PMID 35384245]; SF3A3 (IntAct/BioGRID) [PMID 30021884]; SHARPIN (BioGRID) [PMID 33961781]; SHB (IntAct/BioGRID) [PMID 35384245]; SHC1 (BioGRID/HPRD) [PMID 12400011]; SIGLECL1 (IntAct/BioGRID) [PMID 28514442]; SLA (BioGRID/HPRD) [PMID 7543898, 24457997].
EPHA2 interacts with SLC25A41 (IntAct/BioGRID) [PMID 26186194, 28514442]; SLC7A11 (BioGRID) [PMID 33961781]; SMARCAD1 (IntAct/BioGRID) [PMID 26496610]; SOCS2 (BioGRID) [PMID 28883622]; SOCS6 (BioGRID) [PMID 28883622]; SP7 (BioGRID) [PMID 33961781]; SRPRB (BioGRID) [PMID 36736316]; SSR3 (IntAct/BioGRID) [PMID 26496610]; STAM (IntAct/BioGRID) [PMID 35384245]; STAM2 (IntAct/BioGRID) [PMID 35384245]; STAU1 (BioGRID) [PMID 36232890]; STK11 (BioGRID) [PMID 28205554]; STT3B (IntAct) [PMID 35384245]; STX4 (BioGRID) [PMID 34079125]; STX6 (BioGRID) [PMID 34079125]; STX7 (BioGRID) [PMID 34079125]; STYK1 (IntAct/BioGRID) [PMID 35384245]; STYX (IntAct/BioGRID) [PMID 28065597]; TARDBP (IntAct/BioGRID) [PMID 28514442]; TAS2R7 (IntAct/BioGRID) [PMID 26186194, 28514442]; TEAD2 (BioGRID) [PMID 28205554]; TES (BioGRID) [PMID 28378594]; TFAM (IntAct/BioGRID) [PMID 35384245]; TGFB1 (BioGRID) [PMID 27684187]; TGFBR1 (IntAct/BioGRID) [PMID 26496610].
EPHA2 interacts with TGOLN2 (IntAct/BioGRID) [PMID 29568061, 35696571]; TIAM1 (HPRD) [PMID 14988728]; TIMM21 (IntAct/BioGRID) [PMID 35384245]; TMEM17 (IntAct/BioGRID) [PMID 26638075]; TMEM185A (IntAct/BioGRID) [PMID 26186194, 28514442]; TMEM216 (IntAct/BioGRID) [PMID 26638075]; TMT1A (BioGRID) [PMID 34079125]; TNFAIP1 (HPRD) [PMID 7536959]; TP53 (BioGRID) [PMID 28205554]; TPTE (IntAct/BioGRID) [PMID 28065597]; TPTE2 (IntAct/BioGRID) [PMID 28065597]; TPX2 (BioGRID) [PMID 33961781]; TRIM67 (BioGRID) [PMID 36215168]; TRIP11 (IntAct/BioGRID) [PMID 35384245]; TSG101 (BioGRID) [PMID 27764233]; TSPAN12 (IntAct) [PMID 19587294]; TUBA1B (BioGRID) [PMID 36736316]; TYRO3 (BioGRID) [PMID 35384245]; UBE4A (BioGRID) [PMID 24457997]; USE1 (BioGRID) [PMID 36736316]; USP54 (IntAct/BioGRID) [PMID 35384245]; USP6NL (IntAct/BioGRID) [PMID 35384245]; VANGL1 (IntAct/BioGRID) [PMID 35384245]; VOPP1 (BioGRID) [PMID 33961781]; VPS4B (IntAct/BioGRID) [PMID 26496610].
EPHA2 interacts with WDR6 (IntAct/BioGRID) [PMID 35384245]; ZBTB14 (IntAct/BioGRID) [PMID 26496610]; ZFP14 (IntAct/BioGRID) [PMID 35384245]; ZFPL1 (BioGRID) [PMID 34079125]; ZRANB1 (BioGRID) [PMID 35944360].
EPHA2 is in a complex with EFNB1 (CORUM) [PMID 14988728]; TIAM1 (CORUM) [PMID 14988728].